Organism: Homo sapiens
Source: ChEA3 tissue library, ovary
Content: genes co-expressed with the factor in samples of this tissue

Co-expressed genes (300):
OR10J3, OR4H12P, RP11-1396O13.14, UGT2B28, TSBP1, DDX4, OR2M3, NF1P2, OR1L4, UBTFL5, LRRC72, OR2T2, PTPN20CP, OR51G1, UGT2B25P, AC104389.32, GUCY2F, KIR3DL1, TCP11X3P, BPIFC, RP11-163O19.10, ENTHD1, TPTE2, OR4K11P, ADAM7,
POTEB, DEFB108B, TCP11X1, OR2T4, ZNF72BP, CH17-13I23.1, GOLGA8DP, TRIM51G, UGT2B24P, TARDBPP2, OR6C75, GABRR3, DEFB109A, FRMD7, AC079395.1, MYO1H, OR2M1P, OR10J1, AC006548.19, TRIM53CP, SLC9B1P4, TRIM77BP, SLC25A31, DEFB107B, AC125634.1,
PRAMEF25, OR8B12, MORC1, SPMIP7, TMPRSS11F, SPANXN4, MTCO3P23, OR4Q3, OR10K2, TCP11X2, OR4C5, CYLC1, OR10K1, PPIAL4E, RP11-626K17.5, PPP1R3A, SEMG1, OR2M4, SLC26A5, IL22, RP11-294C11.1, OR1L1, OR10J4, OR52D1, OR10A5,
DGAT2L6, SMR3A, CASP1P2, GPRC6A, ZNF705CP, CPO, IFNA4, WDR64, DEFB104B, SLC9B1P3, RP13-157F18.2, PDE6C, SLC22A24, OR4B1, OR10H4, SSU72L3, ERVV-1, DEFB106B, SLCO6A1, CTD-2132H18.5, TRIM64C, DEFB108A, RP11-294C11.11, ADAD1, OR2AK2,
OR52B4, CXorf51B, DEFB109B, KIR3DP1, OR12D1, ADH5P4, OR6C4, TPTE2P3, POTEB2, IGKV2D-26, OR4F21, C2orf78, ELAVL4, UBTFL2, RP11-72M10.2, NF1P1, GPR139, DEFB119, OR2T1, OR52N1, ZP2, BMS1P15, DEFB105B, RHAG, DEFB128,
SLC9B1P2, SAXO1, CTD-3187F8.12, CR1L, SULT1C3, RP11-294C11.8, SPATA31A1, OR10A4, AMBN, FRMPD2B, OR4C7P, PRAMEF6, KRTAP21-1, NPIPB9, OR2M2, RP11-56P9.11, OR4K8P, OR6C3, FAM106C, OR52I2, CSN2, SLC6A5, OR2L2, SLFN14, OR6K2,
UOX, OR6K3, CDH12P2, OR4F4, PRAMEF33, SDR16C6P, GSTA6P, OR6K4P, MROH9, OR52B1P, OR10Z1, GSTA12P, ZNF733P, RIT2, BMS1P3, OR52A5, RP11-481N16.1, ASIC5, SPDYE7P, OR2T6, PPIAL4F, OR4K1, RP11-368J21.3, OR1N2, DEFB104A,
OR4A47, OR52J3, OR8K1, SPATA31A3, ANKRD30BP1, MUSK, KIR3DL2, INTS4P2, CFAP141, RGPD8, FBXO47, OR4P4, OR4K5, ANKFN1, MCF2, LALBA, OR56A5, IL36B, ZC2HC1B, OR52E2, TAS2R16, CTBP2P1, AMYP1, CH17-264B6.4, PSG11,
OR2H1, ANKRD20A1, KRTAP20-3, IFNA10, RP11-119D9.4, RP11-96F8.1, OR14C36, SEMG2, RP11-403I13.4, OR2L13, ANKRD31, ACCSL, HNRNPA3P4, KRABD5P1, OR4F17, OR2T7, RP11-45D17.1, OR8A1, ZNF847P, CABS1, CCDC63, OR2W1, BMS1P13, MGAM2, PLCZ1,
OR4F7P, OR4F3, UGT2B11, REG1B, HNRNPCL2, CCDC175, OR56B2, RP11-754I20.3, CC2D2B, GOLGA6L6, PRAMEF15, DNASE2B, RP3-401D24.1, OR56B1, LIPM, SLC9C1, RP11-1378G18.1, OR51F2, OR2T3, ZNF705EP, RSPO2, PRAMEF11, NXPH1, POTEG, BMS1P10,
TMEM225, RP11-527L4.9, DAZL, OR4D10, ANKRD20A4P, TRIM51CP, OR10W1, CH17-262O2.2, NHLH2, IGKV1OR1-1, OR4N2, RP11-216M21.8, OR5B2, IL9, NBPF6, MGAT4D, NPSR1, FABP9, OR52B2, ADGRG4, NXPE4, MROH2B, CIMIP6, OR2T27, TMIGD1,
PLSCR5, OR52A4P, CASP12, OVCH1, LACRT, CT55, OR4X1, TNNI3K, OR2T5, OVOS2P, CA10, OR9K2, LUZP4, SLC15A5, AC068279.3, TNP1, OR4C3, ZNF705B, OR4N3P, PRAMEF31P, ANKRD20A17P, OR8D1, SPINT4, FAM106DP, GRXCR1

Transcription factor: RFX6 (regulatory factor X6)
